DisGeNET Gene-Phenotype Associations
Organism: Homo sapiens
Source: Harmonizome
Gene-phenotype associations sourced from curated repositories, GWAS catalogues, animal models and the scientific literature

Nausea Chronic: TAC1
Pruritus Ani: CRP
Apoe3(-)-Freiburg Phenotype: APOE
Arterial Calcification: ABCC6, NT5E
  Pathological deposition of calcium salts in one or more arteries. (Human Phenotype Ontology, HP_0003207)
Perifollicular Fibrosis: MBTPS2
  Presence of excess fibrous connective tissue surrounding hair follicules. (Human Phenotype Ontology, HP_0030054)
Solid Carcinoma: MUC1, TP53
Transient Insomnia: ADORA2A, GABRB3, LMX1B, MEIS1
Mucosal Erosion: ANPEP, BEST1, CXCL8, SLCO1B1
Gait, Widebased: L1CAM, MSL3, SOD1, TTC19
Maternal Fever: GJD2, IL6, SLC19A1
Hemolytic Reaction: ABO, ACP1, CAMP, NDUFAB1
Nuchal Rigidity: CYP2D6, GCH1, IRF3, NPY, NTS, PDE8B
Global Glomerulosclerosis: BSND, COL4A5
  Complete and diffuse scarring of glomerulus. (Human Phenotype Ontology, HP_0004737)
Temper Tantrum: ARSD
Gingival Cleft: HYLS1, KIF7, SMAD4
Psychogenic Seizure: CNP
Ankle Contracture: COL6A1, DYNC1H1, PLA2G6
  A chronic loss of ankle joint motion due to structural changes in muscle, tendons, ligaments, or skin that prevent normal movement of the joints of the ankle. (Human Phenotype Ontology, HP_0006466)
Blood Group--Froese: SLC4A1
Intermittent Jaundice: ABCB11, ATP8B1, RHAG
  Jaundice that is sometimes present, sometimes not. (Human Phenotype Ontology, HP_0001046)
Aggressive Personality: MAOA
Cervical Kyphosis: FLNB, RIPPLY2, SLC26A2
  Exaggerated convexity of the cervical vertebral column, causing the cervical spine to bow outwards and take on a rounded appearance. (Human Phenotype Ontology, HP_0002947)
17P11.2 Monosomy: RAI1
Mottled Pigmentation: HPGD, LMNA, RDH11, RECQL4, ZMPSTE24
  Patchy and irregular skin pigmentation. (Human Phenotype Ontology, HP_0001070)
Dull Pain: NCR1, NCR3
Mild Proteinuria: COL4A5
  Mildly increased levels of protein in the urine (150-500 mg per day in adults). (Human Phenotype Ontology, HP_0012595)
Internal Ophthalmoplegia: AIP, CDH23, MEN1, MGME1, NPC1
Intermittent Hyperventilation: FBP1, MECP2, TCF4
  Episodic hyperventilation. (Human Phenotype Ontology, HP_0004879)
Cns Symptom: GJB1
Moderate Pain: ACACA, BMS1, CYP2D6, NARS1, SPNS1, VEGFA
Fh: Depression: TAS2R38
